Gene set: 3'-5'-exodeoxyribonuclease activity (GO:0008296)
Species: Drosophila melanogaster
Database: FlyEnrichr library GO Molecular Function 2018
Set type: genes annotated to a Gene Ontology molecular function

Genes (11):
- CG3165 (uncharacterized protein)
- CG3358 (uncharacterized protein)
- CG44249 (uncharacterized protein)
- Gen (XPG-like endonuclease)
- hdm (hold'em)
- mus201 (mutagen-sensitive 201)
- PolD1 (DNA polymerase delta subunit 1)
- PolE1 (DNA polymerase epsilon subunit 1)
- Rrp1 (Recombination repair protein 1)
- Snp (Snipper)
- WRNexo (WRN exonuclease)
